Organism: Homo sapiens
Source: miEAA, miRPathDB KEGG mature

microRNAs (6):
- hsa-miR-34a-5p
- hsa-miR-711
- hsa-miR-3200-3p
- hsa-miR-3141
- hsa-miR-574-3p
- hsa-miR-5739

microRNA set: Synaptic vesicle cycle
